# docosahexaenoate biosynthesis III (6-desaturase, mammals)

Organism: Homo sapiens
Source: Biocyc, Enrichment Map gene sets

Genes (5):
- EHHADH (enoyl-CoA hydratase and 3-hydroxyacyl CoA dehydrogenase)
- ELOVL2 (ELOVL fatty acid elongase 2)
- ELOVL5 (ELOVL fatty acid elongase 5)
- FADS2 (fatty acid desaturase 2)
- HSD17B12 (hydroxysteroid 17-beta dehydrogenase 12)

Identifier: PWY-7606
